# Capillary Aerocyte CL0002144

Organism: Homo sapiens
Source: Enrichr library Azimuth Cell Types 2021
Set type: marker genes of a cell type
Resource: https://azimuth.hubmapconsortium.org/

Genes (11):
ESAM, EMCN, TBX2, HPGD, CYP3A5, EDNRB, CLDN5, STXBP6, PRX, SOSTDC1, APP
